Gene set: Lateral habenula
Species: Mus musculus
Database: Enrichr library Allen Brain Atlas
Set type: genes expressed above or below the brain average in a brain structure
Resource: http://www.brain-map.org/

Up-regulated or higher (301):
Nos2, Scrn1, Creg1, Chst10, Plcb2, Disp3, Lin9, Ushbp1, Lrrc3b, Dsp, Oprm1, Pygl, Ly6g6c, Mme, Tektl1, Npr2, Ctns, Carmil1, Vav3, Epha1, Ctnnbip1, Chordc1, Spen, Uap1l1, Fzd7,
Ccdc18, Csrp2, Lrrc55, Mgat4a, Plk5, Mcub, Xrn1, Tlcd4, Gnat2, Klf13, Acox1, Vangl1, Amt, Atxn7l2, Lyst, Med16, Sema3d, Ppil6, Atp11a, C11ORF94, Gpr151, Inpp5a, Clvs2, Wdr43, Iqub,
Xkr9, Neil1, Syt9, Slc7a11, Minar1, Ssbp1, Musk, Irx1, Selp, Maoa, Stx3, Prox1, Ramp3, Map3k8, Myo3b, Lhfpl2, Prkch, Htatsf1, Socs3, Mmp28, Lrrtm4, Snx29, Kcnh8, Pou4f1, Timp3,
Ralgapa2, Cyp7b1, Smarcc2, Sec24d, Vwa3b, Id1, Lef1, Rspo3, Gprin2, Xpr1, Crb1, Nsun7, Cdc23, Tmem176b, Axin2, Mpi, Ntng1, Chst2, Epha7, Cnnm2, Klhl22, Parvb, Dsg3, Stxbp4, Klk14,
Slc25a41, Syce3, C18ORF8, Bpifb4, Odad4, Slc39a11, Nek6, Zmym4, Tecta, Nlrc5, Wif1, Sema5a, KIAA2022, Kctd8, Lpar1, Pkib, Plekhb1, Rsbn1l, Zfp512b, Id3, Slc25a42, Fam163b, Rnf135, Fabp7, Pcdha5,
Kiss1r, Snrnp48, Ano1, Or6n1, Shisal1, Nudt13, Rap1b, Slc10a2, Capn13, Dusp4, Slitrk6, C20ORF96, Aloxe3, Maob, Rgs16, Cdhr4, Tmem127, Rrm2, Brdt, Odad2, Pcolce, Kdm6a, Gss, Nek7, Mmgt1,
Zfx, Otx2, Vps13c, Tmprss15, Ubp1, SERPINB4, Tdo2, Scube3, Fam181b, Ripk4, Scube1, Dot1l, Spon1, Tmem131l, Ddx59, Rps6ka2, Fut7, Mmut, Tac2, St18, Mettl15, Abhd13, Elfn1, Grem1, Rasl10a,
CLEC18B, Chrna3, Hipk1, Zdhhc22, Klrb1, Prkar2a, Tnc, Fam3b, Mpzl3, Sulf1, Cbfb, Cubn, Eif3l, Or14j1, Prkcq, C9ORF117, Cdc14a, Snx31, Epha8, Prkcd, Robo1, Ccdc97, Phf5a, Orai2, Trit1,
Setbp1, Stk32b, Septin10, Nlrp9b, Plekhg1, Mdfi, Cables1, Tcf7l2, Pigb, Syt15, Gkn2, St7, Lamc3, Lingo2, Tnfrsf25, Trpv4, Nup153, Map3k6, Lbh, Gabra4, Dcakd, Trim36, Cd63, Pcgf5, Crlf1,
Phf2, Or4c3, C11ORF88, Hjv, Tlr9, Lrp1b, Nprl3, Lyrm4, Nup98, Kif13a, Cpsf1, Zic1, Necab2, Cyth2, Htr4, Sipa1l2, Ptpdc1, Npr1, Lrp6, UTP14C, Dcaf13, Gpr4, Cnmd, Pmpca, Btnl2,
Dnase1, Zkscan6, Tollip, Pip5k1b, Cxxc1, Ints3, Gpr153, Cbln2, Lrrc46, Zfp787, Rasl11a, Vav2, Slc25a29, Dcps, Plod2, Zfp277, Wfdc5, LOC100506944, Cys1, Mmp10, Chrnb3, Wdr38, Tacr1, Wdfy1, Cbfa2t3,
C19ORF45, Med13, Insl6, Nptx2, Kcnj12, Gdpd5, Wfikkn2, Gbx2, Ntf3, Mitf, Cdhr5, Ddah1, Vhl, Lin28b, C1ql2, Cds2, Nid2, Slc29a1, Kbtbd12, Tsga10, Zfp579, Dhx35, SLC35E2B, Amtn, Slc25a34,
Nrp2

Down-regulated or lower (300):
Abhd11, Acadl, Adamtsl5, Adcy3, Adgrl2, Adrb2, Agtr1a, Ankrd49, Ap1g2, Ap4b1, Aplnr, Ar, Arhgdig, Arhgef12, Arx, Asgr1, Atp12a, Atp2b4, Atp5mf, B4galt6, Bag2, Bckdk, Bcl7b, Bid, Bmal2,
Bmper, C10ORF10, C16ORF92, C2ORF42, C5ORF22, C8ORF33, C9ORF16, Cant1, Cavin2, Cby3, Ccdc14, Ccdc70, Cckar, Cckbr, Ccn2, Cd302, Cdc34, Cdkn2b, Chrm4, Clip4, Clptm1l, Cmtm3, Cmtm4, Cnr2, Col6a1,
Cox6b2, Creb3l3, Crh, Crhr1, Crls1, Crybb1, Ctf1, Cth, Cxcl16, Depdc1b, Dhcr7, Dlx2, Dlx5, Crp, Dnajb12, Dok5, Dop1b, Gpt, Dpf2, Dpysl4, Dusp10, Eefsec, Eif4a3, Eif6, Elovl3,
Emd, Emilin2, Entpd6, Eps15l1, Erbb2, Etv3, F2, F7, Faim, Fbf1, Fbn2, Fbxo2, Fgf15, Fgf20, Fgl2, Fhl5, Fli1, Foxb1, Foxj3, Fscn2, Gabrp, Gad1, Gad2, Gal3st4, Galnt11,
Gba1, Gdf7, Gfi1b, Gjd2, Glis2, Glp2r, Gmfb, Gna15, Gnaz, Gnb5, Gng11, Golga4, Gpr87, Grem2, Grhpr, Grin3b, Gsta3, Gtf2h2, Gtf2h4, Guca1b, Hars1, Hemk2, Hes6, Hlcs, Hnf1b,
Hoxc11, Htr3b, Htra1, Iapp, Igf2bp3, Il17rd, Il20rb, Ints7, Irf9, Jaml, Kash5, Kcnc4, Kcnk13, Kcnv2, KIAA0895, Kifc1, Krt7, L2hgdh, Lck, Lcmt1, Lefty1, Lgals2, Lias, Lig1, Lins1,
Lmx1b, Lrp2bp, Lrrtm3, Lsm2, Lsm4, Mapre1, Mcm5, Mcrip2, Meis2, Melk, Mfsd6l, Mgp, Mmrn2, Mrps12, MS4A6A, Msrb2, Mtf1, Mtmr9, Muc6, Mylpf, Mypn, N4bp2l1, Naa10, Negr1, Nit2,
Nlrp10, Nr1i3, Nsun5, Nuak1, Nudt21, Nxph4, Omg, Osbpl6, Otol1, Otp, Otud6b, P2ry12, Pam16, Parp3, Pcdha7, Pdcd11, Pde4a, Pdzk1ip1, Pfkfb2, Pfkfb3, Phldb1, Pif1, Pigz, Pipox, Pkig,
Pla2g4a, Plaat3, Pllp, Pnoc, Pparg, Ppip5k2, Ppp1r7, Prelid3a, Prkci, Rax, Ptgir, Ptprt, Pttg1ip, Pxn, Rabep2, Rara, Rbm14, Rbm19, Rpp14, Rps13, Rrp36, Rtn2, Rundc1, Saa1, Samd15,
Sbno1, Scamp3, Sema4f, Septin14, Serpini1, Sfrp2, Sgcd, Sigmar1, Sinhcaf, Six1, Slc11a2, Slc16a14, Slc16a4, Slc16a6, Slc19a2, Slc26a8, Slc32a1, Slc35a4, Slc35b2, Slc45a3, Slco4a1, Snrnp27, Sorcs1, Sost, Spata16,
Ssbp2, Sstr3, Stat1, Stat5b, Stn1, Taf1d, Tbxas1, Tead2, Tent5a, Terf2ip, Tex10, Tfap2a, Tgif1, Thtpa, Timm50, Tirap, Tmc2, Tmeff1, Tmem125, Tmem128, Tmem140, Tmem147, Tmem218, Tmem65, Tnfrsf12a,
Tnn, Traf3ip3, Trappc1, Trappc2l, Trdn, Trh, Trip4, Trnau1ap, Tssc4, Tut1, Txk, Ubxn8, Ugp2, Vamp8, Vill, Vkorc1l1, Washc1, Wdr18, Wee2, Xk, Zbtb48, Zc3hc1, Zfp202, Zfp654, Zg16
